# positive regulation of immature T cell proliferation in thymus

Organism: Gallus gallus
Source: Gene Ontology annotations
Aspect: biological process
Evidence codes: IEA electronic annotation

Any process that activates or increases the frequency, rate or extent of immature T cell proliferation in the thymus.

Genes annotated directly (1):
- SHH (sonic hedgehog): involved in, IEA

Identifier: GO:0033092
Synonyms: positive regulation of thymic T cell proliferation; positive regulation of thymocyte cell proliferation; positive regulation of thymocyte proliferation
Parent terms: is a regulation of immature T cell proliferation in thymus; is a positive regulation of immature T cell proliferation
Regulates: positively regulates immature T cell proliferation in thymus
